Organism: Mus musculus
Source: TFLink, small- and large-scale evidence (part 4 of 4)

Targets, continued:
Ccndbp1, Lats2, Neto1, Brca2, Wap, Pcdh10, Pon2, Cyb561a3, Midn, Cmtr1, Gprin1, Mag, Pgap3, Scml4, Arhgap23, Asb7, Stk4, Dnm1l, Kctd11, Afp, Cyb561d1, Cnot9, Washc5, Lhx2, Camk2b,
Zfp511, Ankfy1, Tmem70, Helt, Atxn7l2, Ttc13, Neu4, Phax, Lcp1, Ilf2, Ikzf5, Psmd11, Abce1, Uncx, Cacng7, Zbtb37, Pdcd5, Pbx2, Atrnl1, Ptpn12, Rps14, Zkscan1, BC106179, Hsf2, Kcng4,
Cdc42se2, Camkk1, Polr2l, Hnrnph2, Eci1, Akt1s1, Lmo3, Tango2, Mettl25, Fggy, Pcmtd2, Tbcc, Fus, Phb2, Slc44a1, Cast, Sptlc2, Tor1aip2, Lekr1, Mindy3, Abca5, Atg16l1, Zbtb5, Ammecr1l, Wasl,
Dpy19l3, Glcci1, Slc25a3, Ctdp1, Thnsl1, Jun, Tle3, Dolpp1, Bcl3, Pgap1, Rdh14, Supt5, Neurl1a, Hdgfl2, Tacc2, Cstf1, Nfatc3, Marchf10, Atp10b, Parp2, Wipi1, Grb10, Thap11, Erlin2, Nalcn,
Gm10645, Xrcc5, Ankrd40, Ergic2, Mphosph6, Rbm18, Kank2, Slc31a1, Tmed10, D17H6S53E, Pitpna, Ctsc, Popdc2, Toe1, Washc1, Hs3st3a1, Gprc5b, Tsr1, Pax6, Gapdh, Insrr, Pgap2, Zbtb44, Saraf, Arl4a,
Pak1, Slc33a1, Stk32c, Tns3, Slc47a2, Tbc1d12, Atp13a3, Xkr8, Cmtm5, Txnl1, Fra10ac1, Serinc4, Pnkp, Lipt2, Msh6, Tnrc6b, Mvk, Zranb2, St6galnac2, Atp8b3, Mapk4, Cd1d1, Mcl1, Tpcn1, Csnk1e,
B230217C12Rik, Zfp429, Lmo7, Rbm20, Mrpl46, Cplane1, Pdia6, S100a6, Fkbp7, Rnf144b, P2ry12, Maml2, Arhgef18, Jam2, Dot1l, Plgrkt, Sf3b2, Nmral1, Slc2a4, Ifit3, Mau2, Rps28, Pitpnm2, Pitpnm3, Rps15,
Htr3a, Ddias, Nckap1, Rac1, Ecd, Kiaa1522, Tmem140, Ecrg4, 4933406P04Rik, Slc27a4, Rfx2, Fbxl2, Zfpm1, Gon4l, Wdr13, Mtmr1, Tnrc6c, Hyi, Mphosph8, Stil, Alg8, Agl, Dnajc4, Ifnlr1, Agtpbp1,
Klc1, Alg2, Rexo2, Ccdc159, Csgalnact2, Kmt2b, Mrpl36, Trp53inp1, Vps37a, Nyap1, Abcc10, Atcay, Cplane2, Cd69, Uba52, Zfp280b, Tmem266, Immp2l, Fundc2, Afdn, Taf7, Ctns, Lrrc10b, Gm28230, Prep,
Anxa6, Stx16, Sike1, Elfn2, Plat, Adgrg1, Ncoa2, Laptm4a, Prkag1, Sema4g, Lrmda, Ano3, Enho, Tspyl5, Rpl29, Ybx3, Mettl16, Ints2, Eef1a1, Myo18a, Cercam, Mtnr1a, Stag3, Ncoa5, Sco2,
Dnai7, H1f3, Pak4, Serf1, Bhlha15, Nedd1, Qsox1, Snrnp25, Tusc2, Pmf1, Baiap2, Ccdc34, Ccdc112, Dnajc6, Pofut1, Cspp1, Cers1, Tbc1d4, Cand2, Mark3, Hsd11b1, Scnm1, Tm2d1, Gmfg, H2ac23,
Mfap1b, Mbd2, Mkrn3, St18, Vps16, Prkag3, Slc35a5, Zmiz1, Zgrf1, Mtfr1l, Syncrip, Hagh, Rcc2, Zfp446, Ptpn18, Gtf2h4, Csrnp3, Gpr108, Tpst2, Nars2, Ptpn1, Ano10, Mis12, Gm11146, Hoxb1,
Nbeal1, Sdf4, Sanbr, Mospd3, Stard3nl, Btd, Mrpl14, Auts2, Pcdh1, Cdk20, Rps13, Ltbp4, Abi1, Zdhhc18, Tpm1, Pfn1, Cap2, Bsg, Prickle4, H3-3a, Myh14, Rps26, Lrrc47, Pdcd11, Ciao1,
Gm17349, Sgk1, Vim, Tst, Plagl1, Mpp3, Zbtb47, Fut4, Nfat5, 4921504E06Rik, Sirt1, Rabl2, Cnga3, Mbtps1, Htra2, Shox2, Kctd18, Sema3a, Topbp1, Snrnp27, Pacsin3, Brme1, Pcmt1, Tex9, Armc9,
Rbfox1, Kcnb1, Gm9776, Myb, Irf1, Dbil5, Epc1, Tsr3, Etfdh, Arhgef7, Ushbp1, Tbc1d24, Sf1, Dcdc2b, Cdk2ap2, Capn3, Klhl24, Kpna2, Chd2, Fbxl15, Bbs4, Hspa9, Dhx35, Epas1, Mtfr1,
Edem3, Atp5mk, Cd47, Hist1h2ap, Wdr74, Astn1, Txnl4a, Hydin, Usp11, Clp1, Aurkaip1, Mblac1, Lias, Plxnb3, Strn3, Id1, Tec, Cebpz, Plxdc2, Cgn, Nt5c3b, Znhit1, Ube2b, Cdc20, Lcmt1,
Commd4, Nadsyn1, Gtf2h2, Ercc1, Higd1a, Gusb, Smarcad1, Scaf1, Yes1, Bfsp2, Pxdn, Tgfb1i1, Tmem222, Nol8, Sfswap, Ndufaf3, Abcd2, Snai2, Gatd3a, Cpa6, Dpy30, Stxbp3, Tbl3, Mga, Adgrb3,
Hc, Prmt3, Pin4, Cbln1, Zfp423, Pink1, Nrbp1, Ctdnep1, Gm10837, Yju2, Rnf167, Timm17a, Tdrp, Erh, Entpd5, Ppp3cc, Atp5mc1, Thg1l, Ndst3, H2ac22, Optn, Fbxl16, Alg12, Abca2, Cntn2,
Zfp800, Prpf40a, Aamdc, Rpl9, Dcun1d1, Ccnq, Gabrq, Kdm4c, Pnpo, Ubn2, Tmed7, Aldh5a1, Carns1, D430019H16Rik, Grin1, Plcl1, Impact, Smyd4, Ppp2r5b, H2-DMb1, Eef1b2, H2bc3, Ccdc28a, Tns2, Mok,
Cyc1, Usf1, Snx19, Cep85l, Opalin, Bax, Prkce, Pafah1b2, Pir, Olfm3, Zfp747l1, S100a3, Rnf38, Prdx3, Rilpl1, Fmc1, Jkamp, Hhip, Hjurp, Tmprss7, Sirt2, Xpr1, Glrx2, Ccnd3, Lgals8,
Aqr, Tet3, Eme1, Amigo3, Prr14, Raph1, Sod1, Neil1, Gpt, 1810010H24Rik, H2-T24, Tunar, G2e3, Ddx56, Fam110a, Rap1gap, Rabep1, Pcdhac1, Ehhadh, Marchf3, Ppp2r5e, Mycn, Rere, Dhx34, Rad18,
Tram2, Dse, Slc9a8, Chsy3, Fiz1, Hoxd3, Itprid2, Spc25, Gmeb1, Steap1, Inip, Ptprd, Cope, Golgb1, Gm21738, Cers5, Otulinl, Plekhj1, Ttc3, Dapk1, Taf4, Tex10, Emc7, Sall2, Tgfbr3l,
Epb42, Cfl1, Hbs1l, Sgms2, Hcfc1r1, Daglb, Tmem74b, Wdtc1, Bri3, Srp68, Glce, Btbd16, Mrps11, Snrnp35, Cbr4, Cnnm2, Rarb, Khk, Abhd10, Gspt1, Coasy, Eif4a3, 4933428G20Rik, Trim26, Tifa,
Abhd2, Elp1, Ssmem1, Dbp, Zfp458, Acot1, Mmd2, Scrib, Actn1, Haus2, Gtf3c2, Bcas1, Emp3, Cul3, Csnk2a1, H2-M3, Nol4, Exoc3, Hspb3, Kdm3a, Lin7c, Nr1d1, Sack1d, Wdr5b, Cog1,
Synm, Manbal, Avpi1, Pcx, Zfp251, Mccc1, Sh2b3, Zfp953, Timm10b, Jmjd6, Drd1, Scrn1, Enc1, Trim24, Zfp707, Anapc13, Cenpe, C1galt1, Snap47, Wrap53, Igfbp1, Fabp3, Gins1, Cherp, Cyp4f17,
Ncapg2, Nudt22, Ubap1, Trim56, Rras, Ptch2, Emc9, Hmgb1, Dbx1, Gins4, M6pr, Sec22a, Tmx4, Tmem59, Pbld1, 4930524J08Rik, Ublcp1, Smarcd2, Epn1, Dffa, Aph1b, Vwa2, Fkbp1a, Insm1, Mief2,
Lrfn4, Wscd1, Bud23, Camk1, Col5a1, Cct4, Peak1, Neu3, Spr, Srm, Gatc, Slc9a5, Plk5, Tnrc6a, Nfkbie, Madcam1, Sp6, Ddit4, Rps17, Itgad, Aurka, Mims1, Gpd2, Uchl1, Rsl24d1,
Etl4, Cbarp, Atp5f1e, Tenm3, Cntrl, Brd10, Hint2, Ccdc15, Gm5141, Klhl22, 4930535I16Rik, Sccpdh, Zc3h12a, Rfxank, Tmem144, Efna1, Cuedc1, Des, Faf1, Cdkn1a, Zfp839, Eps8, Ranbp3, Cox4i1, Uqcc1,
Caskin1, Esrrb, Atg2b, Nectin2, Mcrip2, Thumpd3, Cyp4f13, Ubxn1, Paxx, Rdh12, Ccdc73, Ca14, Tsfm, Tamalin, Ndufb4, H2-T23, Zfp322a, Chmp2b, Cdpf1, Dclk1, Rfx1, Fuz, Ctps1, Smap2, Acvr1,
Ppil4, Top2a, P3h4, Ddx24, Kbtbd6, Ypel3, H1f1, Fbxl14, Eif4e3, Isy1, Smu1, Il4ra, Slc17a5, Hbp1, Slirp, Sorbs1, Pkdcc, Foxp2, Nubp1, B4galnt1, Tbc1d5, Prdm10, Upf1, Rft1, Zbtb7a,
Camta1, Pth1r, Slc43a2, Mavs, Hnrnpll, Mib2, Mlf1, Fam133b, Mrpl20, Sh3kbp1, G430095P16Rik, Cit, Baz2a, Prdx5, Atf4, Ube2g2, Mogat1, Onecut1, Cop1, Nrip1, Tasor2, Rab3c, Mbd4, Cdc123, Nxph1,
Fam131a, Zfp462, Rps3a1, Kif3b, Acyp2, Adora2a, Chd5, Gga1, Cep76, Npff, Gpkow, Oaz1, Krit1, Extl1, Tbc1d19, Megf8, Mmachc, Myo10, Mpnd, Dnajc2, Mrps31, Prr33, Dnaja2, Asic4, Znrf2,
Crkl, Arhgap25, Pkn2, Ndufs8, Atp9b, Kpna6, Ino80b, Stard5, Ap1m1, Topors, Hmgb3, Aven, Vit, Cfap221, Camsap2, Zcchc9, Nbdy, Mib1, Cd200, Trdmt1, Ntn1, Cops9, Nebl, Optc, Zfp719,
Usp35, Enpp3, Mrs2, Eif1, Xpo5, Jam3, Bag3, Kansl1, Atp7b, H1f2, Crnkl1, Mrps26, Mphosph9, Gcsh, Chpf2, Phospho2, Riok3, Lingo1, Zhx2, Gem, Phc2, Ormdl3, Isg20l2, Kmt2d, Uqcrc1,
Mrps28, Sync, Kdm6b, Klb, Asb13, H2ac25, Rsad1, Plk2, Ddb2, Chic2, Gnb1l, Ccdc9, Ipo9, Dpysl2, Plxnb1, Hnrnpf, Cyp46a1, Adam15, Kcnj9, Patz1, Mtch2, Ptn, Nptn, Ppp1r12b, Usp42,
Otp, Kyat3, Tgfb2, Mettl13, Tmem208, Shisa4, Nkx2-2, Hs6st3, Wdr17, H2ax, Dlgap2, 6430548M08Rik, Rnmt, Tbx6, Gjd4, Marchf6, Lamp1, Ktn1, Rprd1a, Ripk1, Gask1b, Sf3b6, Rpp25l, Ppat, Tmem219,
Hdac10, Fam193a, Rcbtb2, Mterf4, Stxbp1, Scp2, Lactb, Sall4, Hs2st1, Dph5, Hace1, Col4a2, Slc68a1, Hps3, Zyx, Klf14, Triap1, Tcte2, Trappc11, Elfn1, Bri3bp, Pigg, Tpra1, Trappc1, Slc43a1,
Crybg2, Slc25a21, Nars1, Nrxn1, Mbtps2, Taok2, Ficd, Ier5, Sv2b, Arrb2, Mindy4, Prrg2, Psmc4, Zfp146, Itprip, Pms2, Tph1, Tmem14c, Cbx2, Cyth2, Rpl22l1, Arl5c, Cln5, Lysmd1, Rab6a,
Tnni3, Srsf2, Serpinb1a, Wdr11, Tmem271rt, Maml3, Cdc42, Slc1a4, Mtfr2, Fbxo34, Armc2, Them7, Fgf18, Ube2l3, Rhcg, Bloc1s5, Polr2e, Ptbp1, Fcho2, Gm5108, Pyroxd2, Dhodh, S100a4, Acap2, Ilf3,
Nrg4, Vkorc1l1, Pcdh18, Tmem41b, Adgre5, Ccl24, H2bc12, Xkr5, Lzts1, Ccdc107, Cdk7, Pyroxd1, Tcn2, Ssbp2, Wars2, Smim8, Tmem198b, Dctd, Spcs3, Twf1, Lztr1, Ect2, Wdr45, Deaf1, Mipep,
Ift70b, Bcl10, Taz, Septin2, L3hypdh, Thoc3, Eif2s3x, Gnaq, Tbc1d15, Ssr1, Psma6, Selenoi, Polr2i, Dctn2, Cxadr, Npcd, Gad1, Pkp2, Rhot1, Lhx3, Tekt3, Srp72, Zfp141, Add3, Smim5,
Ccdc157, Idi1, Maip1, Zscan21, Zfp473, Med7, Pbld2, Ttll1, Chi3l1, Dock10, Stac2, Mnd1, Slc25a17, Ttc24, Ntn3, Stk38, Lrrc8d, Ppil3, Syn2, Gnpda1, Dpcd, Cerkl, Rprd1b, Gm27029, Lzts2,
Shld2, Gpr37l1, Acly, Sdf2, Fpgs, Mtif3, Gpr19, Taf5l, Fibp, Airim, Inhbb, Sh2b2, Tcp11, Trex1, Pcdhgc4, Tars2, Kndc1, Pstpip2, Srxn1, Sqstm1, Arl5a, Or10c1, Mroh9, Man2b2, Pkib,
Spink10, Cdh24, Trem3, Gpatch3, Cd24a, Cd83, Rnf43, Mtnd3, Eps15, Tdrd3, Cdt1, Myadm, Cenpa, Zfr, Polr2k, Mettl18, Brd7, Tnip1, Cdk4, Rasa2, Sf3b1, Mt2, Depdc1b, Arhgef40, Kcnt1,
Irx6, Pus7, Sesn1, Smg7, Adamts9, Ola1, Cacng3, Btrc, Hmgcl, Slc66a2, Hmbs, Mrm3, Hsbp1, Ubap2, Klhl2, Sumf2, Sesn3, Pmp22, Slc35e1, Mapkapk2, Nt5e, Svip, Smarcc1, Zcchc3, Gtpbp1,
Morf4l2, Mapk8ip2, Tmem109, H2-T22, Zdhhc6, Itsn2, Gpalpp1, Rad9a, Sorl1, Slc26a2, Snta1, Cnih4, Hmg20a, Coro2b, Hrk, Zfp109, Nsmce3, Rab18, Pgm3, Lrp4, St3gal5, Rhno1, Thsd7a, Ttc21b, Ypel5,
Clk1, Tbc1d30, Stx4a, Slc1a3, Dmrta2, Kdm6a, Eif5a2, Rtn4, Fosl2, Gsto2, Smpd1, Septin8, Pold1, Klhl23, Ccdc17, Ten1, Bpgm, Rc3h2, Tcf4, Lrrc4b, Mrpl2, Foxa3, Neu2, Polr1has, Rwdd3,
Palm, Rpl37a, Cyp4f16, Coil, Cep126, Cystm1, Ap1s2, Atl3, Immp1l, Dtd2, Nova1, Phyhd1, Eif3d, Mindy1, H2ac18, Eif1b, Trim45, Asap2, Dagla, Dzip1l, Zbtb10, Paip2b, Sort1, Senp5, Psma1,
Nopchap1, Psmb9, Dynll2, Gar1, Smim12, Ddc, Hdac9, Mettl17, Use1, Tgfbi, Atp8a1, Noazfp, Cmklr1, H2ac12, Dcp1a, Zbbx, Trf, Taf8, Epha6, Htra3, Gm9949, Nsmf, Apaf1, Fcho1, Sema7a,
Uso1, Gm266, Mrpl54, Cxcl17, Entpd7, Apba2, Mrpl35, Acd, Uck1, Fubp3, Ap2a1, Pelp1, Shkbp1, Resf1, Tmem258, Prpf4, Tmem240, Rrn3, Gatd1, Siah1b, Cdk17, Rem2, Mettl9, Snrpf, Golga2,
Plekha4, Mrpl57, Dhps, Ly6e, Zgpat, Phf3, Hr, Rgs7bp, Dynll1, Slc27a6, Asxl3, Slc6a19, Nrg2, Srpk1, Nabp1, Ndufa1, Zfp386, Mrps22, Gm973, Slamf8, U2surp, Begain, Asic5, Lgr6, Kctd10,
Rnf169, Extl3, Gkap1, Trim25, Tmem39b, Sos2, Pak6, Rtkn, Hacl1, Mthfd1l, Emc3, Zfp957, Cep63, Scamp2, Ccna2, Msrb2, H2bc27, Ssr2, Aldh3a2, Tssk3, Bcl7a, Abhd3, Csn3, Akr7a5, Taf1d,
Psmd1, Osbpl9, Prss57, Ccdc18, Gstz1, Atg4b, H2ac6, Klhl21, Gm10644, Nkiras1, Tmem65, Ubxn11, Gatad2b, Lonp1, Btbd3, Cnot4, Brca1, Rbm10, Rgs4, Lrrc9, Zfr2, Tsn, Syvn1, Pex19, Cyb561,
Ogfr, Usp8, Pomgnt1, Nptxr, Gtf2e2, Wfdc12, Mettl3, Selenoo, Snrpc, Aimp1, Ppef2, Abhd17c, Impdh2, Wsb1, Ndufs1, Pimreg, Slc33a2, Chp1, Uxs1, Arf3, Nudt3, Clip3, Pigb, Rmnd5b, Nr4a3,
Cyp24a1, Zfp668, Nisch, Mtm1, Stox2, Fst, Rnaseh1, Mindy2, Otud6b, Gpr85, Cltb, Arhgap32, Gpr35, Lrguk, P2rx4, Cenps, Metrnl, Akr1b10, Exosc1, Son, Pym1, Bicd1, Rhbdl3, Gpsm1, Hhatl,
Mrpl38, Nucb1, Kif13a, Nmnat1, Klhl18, Snx10, Atxn2, Psma2, Cacnb2, Rala, Micos13, Gtpbp10, Dner, Mfsd6, Erich2, Nfyb, Pacrg, Gbp8, Dux, Oser1, Plin2, Echdc1, Adora1, Cndp2, Pigq,
Tab1, Ajap1, Slc39a6, Itgb8, Cox14, Ccdc47, Lrrfip2, Pdia3, Arpp21, Hic2, Snx5, Cdk13, Cyp39a1, Bcl2l11, Vac14, Pold3, Nr6a1, Kbtbd8, Cdh13, Mtdh, Ccdc88c, Aacs, Jak2, Pafah1b3, Zfp646,
Gm6658, Dnal4, Cracr2a, Utp14b, Sec62, Chd3, Prr35, Adamts17, Ptbp3, Tbc1d13, Gas2, Mettl6, Kcnn3, Wdr4, Qtrt1, Sephs2, Adam12, Mtrf1l, Aff2, Slc25a18, Cdk6, Nifk, Ctsb, Agfg1, Raver2,
Bet1, Foxo4, Dalrd3, Pcnp, Rbp7, Dnajc1, Mast3, Rhou, Znrd2, Cdk5rap1, Bcl2l2, Pik3r3, Zfp763, Acad11, Insig1, Mafk, Apeh, Abcg2, Odad3, Cebpd, Leprot, Hmmr, Kifap3, Tmod2, Manea,
Sirt7, Trim17, Trim59, Slc25a39, Ptcd3, Pigyl, Kat6a, Trpt1, Nhlrc3, Runx2, Ipo11, Trir, Cops8, Paqr7, Smco3, Pex6, Pced1b, Ccdc57, Ccl7, Zc3hav1l, Scoc, Cdk11b, Prokr2, Hey2, Zfp385b,
Rbm19, Ric8b, Tspan17, Yeats4, Adipor1, Agbl5, Reep2, Piwil4, Tfeb, Sav1, L3mbtl3, Zfp738, Npas2, Plekhm3, Snx22, Ubox5, Bcl9, Pdp1, Ifih1, Aox3, Rit2, Rad52, Dmac1, Phldb1, Zfp810,
Fkbp4, Dgkz, Csnk2a2, Nudt16, Actrt3, Zswim2, Srsf4, Krtcap2, Spcs1, Sipa1l1, Pdp2, Rrbp1, Ap3s2, Irak4, Gla, Gad2, Nprl2, Haus1, Clec2d, Tube1, Myl9, Spata24, Snx11, Nr4a2, Tasor,
Pacsin1, Trim47, Fam193b, Plekhg5, Mtrex, Naa35, Ptpn5, Dgcr8, Vmac, Smarcc2, Rab11b, Tcaf1, Garre1, Utp18, Klhl11, Ciao3, Tmem106c, Acaa2, Uqcrq, Myo6, Spata17, Smc2, Rlf, Btbd2, Fam184a,
Snap91, Pim3, Dhx30, Sap25, Il11ra1, Map3k4, Aifm2, 4930519G04Rik, Denr, Hoxb4, Rasgrp2, Dpysl3, Smyd5, Agap1, Tmbim6, Cul9, Trmt44, Upb1, Rdh5, Skap2, Zfand3, Map2k5, Zfp217, Csrnp2, Galns,
Abhd5, Chst14, Map3k12, Rnf149, Actn3, Stx1a, Jmjd4, Eya2, Fancc, 3110001I22Rik, Socs6, P2rx3, Hnrnpa0, Nfkbid, Dhcr24, Hmgn1, Klhl25, Cbln3, E2f8, Acsl6, Trappc12, Grid1, Nfe2l1, Cdkn2c, Coq8b,
Nono, Fth1, Mgrn1, Clptm1l, Ccne2, E4f1, Kctd1, Ikzf2, Prss33, Rgs2, Trim41, Psmd12, Ccdc33, Reps1, Rtl9, Txn2, Spred3, Fstl5, Abcd1, Pdzd7, Clta, Sptbn1, Lrrc40, Cyfip2, Rbm5,
Map3k11, Dlx2, Rab9, Cd63, Gnl2, Safb2, Bend3, Opa1, Cntrob, Cpeb3, Cetn4, Pick1, Map1s, Dhx37, Rarres1, Kif4, Slc52a2, Mzt2, Kcnab3, Dcst1, Ccnf, Fam229b, Gng7, Pgrmc2, Tmpo,
Txnrd1, Usp12, Zfp143, Zfp341, Rangap1, Bmper, Bin1, Arpc1a, Necap1, Cdk10, Rasa3, Preb, Syap1, Rsph3a, Dmrtb1, Prss23, Ung, Tnpo3, Mycl, Mrpl33, Akt2, Med4, Zfp182, Rfx5, Ruvbl1,
Oard1, Cisd3, Bend5, H2az2, Polr3gl, AI987944, Ccar2, Ppib, Hip1r, Gata6, Ogt, Rbm34, Acss1, Lin9, Ep300, Gsn, Pard6b, Dusp2, B3galt6, Nedd4, Rnaseh2c, Sp9, Tmem116, Ticam1, Cep85,
Aebp1, Shc2, Naxe, Nucb2, Slc12a9, Trpv4, Fndc3b, Rplp0, Ppfia3, Rbm27, Zfp24, Rbm12, Tor2a, Nhp2, Zfp622, Qtrt2, Pck2, Phf20l1, Ccdc191, Fam107a, Lyrm4, Otog, Akap5, Dennd2b, Aasdhppt,
Dll3, Cpsf3, Or2y1, Casp4, Hibch, Selenot, Tomm40l, Sms, Pcbd1, Ndufs5, Ttbk2, Ube2o, Sec31a, Edem2, Cdip1, Ccar1, Rps6ka5, Cox6a1, Kank4, Tbc1d10b, Tcea2, Cox8b, Dennd4c, Galnt15, Per3,
Mier1, Calcoco1, Fbxl6, Abi2, Rab34, Rnf114, Tnfrsf9, Derl2, Tubb5, Acvr1b, Bst2, Dpy19l1, Txndc16, Slc2a8, Cotl1, Ino80, Bcat2, Kifc3, Crb1, Sfr1, Scube2, Cth, Tmem120b, Gm6133, Duoxa1,
Kcnj2, Inf2, Dram1, Snrpn, Reep6, Vti1b, Cep89, Rabif, Ipo5, Nr2e1, Rars1, Gale, Hsd3b7, Cox19, Zfp358, St6galnac4, Tmem87a, Cdkl1, Vezt, Nfs1, Plxna4, Zfp112, Cep104, Sem1, Dusp13,
Calcrl, Pold2, Atf6, Golim4, St8sia1, Tk1, Zfp62, Crebl2, Ccdc181, Tox4, Klrb1c, Sdccag8, Epha4, Tmed4, Wsb2, Kat6b, Eme2, Gramd2a, Snupn, Rnf135, Smc5, Rnf11, Jrk, Pax7, Mrpl58,
Tmem248, Smg6, Hgs, Zfp938, Epor, Rhoc, Rps5, Lmbrd1, Lyst, Actl6b, Zbtb8os, D630045J12Rik, Scrn2, Palm3, Tufm, Fastkd1, Ccl2, Clcn7, Tll1, Zfas1, Dock1, Sec22c, Polq, Rbm26, Itga1,
Igsf21, Chd1l, Pabpc4, Zfp593, BC025920, Rsad2, Gmeb2, Pnpla8, Samd14, Vps18, Cacnb3, Metap1d, Mdk, Brd9, H6pd, Pfkfb1, Nin, Cldn10, Rapgef6, Ksr1, Rnf139, Itga5, 4933415A04Rik, Zfp655, Cpap,
Foxp4, Dtx1, Fhl3, Uevld, Pias3, Elp3, Wdr41, Lat2, Mov10l1, Ankle2, 5530401A14Rik, Nt5dc3, Rad51c, Actr3b, Pcdh17, Sat1, Zfyve21, Tpd52l2, Odf2, Rnf216, Snx3, Cd2bp2, Tsc2, Ttyh2, Faap24,
Prelid3a, Ndufb11, Heca, Chd8, Adamtsl4, Col7a1, Slitrk1, Prim2, Nuf2, Caprin1, Tdrd5, Tomm34, Leo1, Smim29, Gpn2, Uimc1, Zfand4, Poc5, Gpr165, Eif5b, Rab40b, Ebf1, Cdkn1b, Atad1, Cfap210,
Vldlr, Pkd1l1, Wdfy1, Tab2, Aph1c, Zfp54, Prr12, Mb21d2, Tmie, Arid1b, Hnrnph1, Rfx8, Lrp8, Zfp65, Clxn, Mcc, Htr1f, Arhgap8, Cnp, Kctd8, Smim15, Zfyve16, Nhsl1, Sh3bgrl, Copg1,
Tpm3, Eif4ebp1, Psmc3, Chchd1, Slc25a14, Sde2, Olfm1, Chaf1a, Fv1, Pex5l, Gnpda2, Rab3gap2, Phkb, Mrpl24, Gsta5, Plcb4, Or2y1f, Ip6k2, Fdxr, Trmt61a, Atp5f1d, Fam222b, Pcca, 4930519P11Rik, Vezf1,
Col1a2, Zfp949, Prr13, Sash1, Zfp746, Tspan15, Mitd1, Dpep1, Trnt1, Taf3, Ddx55, Col2a1, Fbxl4, Naa10, Adamts14, Gm43552, Smc4, Dusp15, Wfs1, Cfap69, Ttc41, Dgat1, Unc93b1, Hyal1, Atg7,
Pbx4, Alyref2, Neurl4, Npm3, Gm20683, Atp7a, Etv4, Cdk5r2, Seh1l, Zfp354a, Rxra, Rgs9, Nudt1, Lcat, L3mbtl2, Pknox2, Polr3d, Ccnk, Rpap2, Tulp1, Ddit3, Pou3f4, Zbtb3, Pola1, Gypa,
Abca8b, N4bp2, Cdk1, Fkbp10, Xpo1, A930002H24Rik, Pomk, Cyb5r1, Cdyl, Swi5, Ccdc177, Oxnad1, Cenpo, Pgls, Bbs7, Fam227b, Thtpa, Rad54b, Depp1, Fkbp2, Ndufb3, Sbk3, Camk1d, Rcor2, Eea1,
Cul4b, Zpbp2, Ctsd, Cfap73, Il17rd, Gpr15lg, Morc2a, Arid4b, Mrps23, Rps7, Tomm22, Catspere2, Papolg, Cd55b, Hira, Zfp420, Xrcc3, Nufip1, Zfp384, Smn1, Ednrb, Safb, Rnf41, Scyl1, St8sia4,
Nsmce1, Vpreb1a, Kazald1, Dpp6, Kif26a, Tlr5, Frs2, Tbx20, Elovl5, Patj, Brms1, Abcb4, Ddx25, Zfp712, Rnf130, Ikbke, Camk2g, Cox6b1, Mtmr3, 9330159F19Rik, Rnf40, Sez6, Ctc1, Mcts1, Arf2,
Mybl2, Crip2, Ppp1r42, Rab4b, Ndufb6, Emg1, Adam19, Vps29, Npr1, Cabp1, Nectin3, Rps6ka1, Tex26, Shc4, Gfod2, Prex2, Fam167a, Bud31, Lpar3, Msl1, Kif3a, Enpp1, Zfp566, Sapcd1, Atp4a,
Arhgap29, Aldh3b1, Phtf1, Stx3, 1500011B03Rik, Limk1, Aqp2, Frem1, Wdr3, Gpt2, Nim1k, Ppp1r14d, Zkscan8, Klhl17, Commd8, Rpl38, Fam76a, Tkt, Spcs2, Coa5, R3hdm2, Ifrd1, Pard3, Stk11, Nhlrc2,
Cfap97, Pecr, Cenatac, Icosl, Cnnm3, Kcnk13, Zfp160, Lmbr1, Pde4dip, Idh2, Usb1, Vwa8, Mylip, Mgat2, Gm10160, Sptssa, Bcl9l, Tsen2, Nsun4, Hccs, Rpl13a, Spindoc, Fchsd2, Rpl27, Hic1,
Usp47, Oat, Polr1e, Focad, Nek9, Zfp84, Lmtk3, Cdiptos, Sft2d1, Itgb3bp, Vps9d1, Amz2, Brf2, Marchf8, Nsdhl, Stmn4, Ipo4, Arb2a, Men1, Slx4, Lrrc8b, Ptpro, Pitpnm1, Cnr1, Cd151,
Gm7008, Pard6a, Sorcs2, Zbtb24, Cdh19, Rpl15, Dag1, Mpp7, Arl8a, Kcnj16, Psmd13, Agpat3, Tppp3, Snw1, Lrch3, Dscam, Polr2b, Ap2m1, Hax1, Sdf2l1, Zfp553, Med19, Acy1, Lrrc63, Nfxl1,
Thyn1, Rnf113a2, Lrrc37, Ift52, Rab27a, Gnas, Rabl3, Ddx39b, Atp13a4, Slc30a4, Spart, Sbds, Ube2n, Usp25, Rab11fip5, Eef2k, Arf5, Cilk1, Fzd8, B9d1, Fam8a1, Map4k1, Tbc1d9b, Kctd12, Cep152,
Or12j3, Klf9, Zbed6, Ctr9, Ppp5c, Kcnk3, Tars1, Ift140, Ice2, Usp3, Fbxo27, Znrf1, Ocrl, Mrpl43, Psma3, Slc7a10, Fbf1, Erfe, Adgrb1, Slc8a3, Tbkbp1, Usp29, Ehd4, Kif23, Ece2,
Pcdh12, Garem1, Itsn1, Pfkfb2, Vcp, Pole3, Oaz2, Tnrc18, Gm15557, Ndrg2, Ap5z1, Slc7a8, Zswim7, Stxbp2, Ubxn10, Zfp512, Otud4, Chtop, Gpr180, Rad51, H2ac20, Vps51, Srp9, Rexo4, Zbtb16,
Lrpprc, Cyb5b, Trim35, Chrdl2, Ltb4r2, Sox12, Sars1, Utp3, Prcd, Atf1, Usp46, Gdi2, Rack1, Uhmk1, Mtpap, Ppme1, Fen1, Dnai1, Rnf121, Rdh11, Nit2, Tnfaip8l3, Clhc1, Entpd2, Bcas3,
Snrnp70, Glrx3, Hdac1, Gm10719, Vcam1, H2bc9, Atg2a, Lef1, Mrpl4, Cand1, Bche, Pus1, Fitm2, Txn1, Gm28044, Cd2, Ppargc1a, Ropn1l, Igsf9b, Pdk3, Ctsl, Lrch1, Tmem100, Efhc1, Pigu,
Rnf111, Rassf7, Creb3l4, Iars2, B4galt2, S1pr5, BC030500, Cops6, Fn3k, Tjap1, Atp6v1d, Prrx1, Lyset, Ywhae, Usp1, Usp10, Tbc1d20, Ppie, Rasa4, Kbtbd11, Ptger1, Eif2b1, Ssb, Enpp2, Pik3ca,
Ppip5k1, Fubp1, Slc40a1, Agfg2, Card10, Tomm5, Klhl10, Rsl1, Nck1, Gas1, Svop, Mfsd2b, Ap3m1, Sec11a, Rpap1, Gdpgp1, Pde1c, Paxbp1, Agbl4, Ush2a, Clcn3, Espn, Tnr, Med31, Msantd2,
Rps8, Kcnv1, Apip, Ggta1, Smc6, Il17rb, Tlcd2, Mvb12a, Zbtb21, Tecrl, Nr1h2, Commd3, Mrpl21, Borcs6, Mrc2, Cemip2, Tmem268, Racgap1, Adamtsl5, Dyrk3, Plod1, Ggct, Tigd3, Snap23, Iah1,
B9d2, Slc50a1, Pipox, Ajm1, Chchd5, Isg15, Cdc16, St8sia3, Inpp4a, Drc4, Tnpo1, Slc25a42, Tmem229a, Dtd1, Or13a20, Tfg, Prtn3, Fnbp4, Numa1, Srrt, Nt5dc2, Rapgef2, Ca10, Zfp954, Prr18,
Ppfia1, Cacul1, Abca4, Gpx1, Cpped1, Asns, Zfp703, Marcksl1, Polr3k, Dhdds, Sfxn1, Lsm3, Rnase13, Ramp2, Tsga10, Capn12, Gpr155, Nhej1, Lmna, Brwd1, Fam72a, Lzic, Znhit6, Scn5a, Mia2,
Cep68, Inafm2, Mapre3, Slc30a1, Prss32, Csnk1g3, Scg5, Tent5a, Shc1, Dhx40, Cds2, Egln2, Itga9, Fblim1, Abcb10, Cers4, Vapb, Cpm, Bcl2l14, Cetn3, Sepsecs, Yeats2, Srgap2, Kif7, Sac3d1,
Slc6a6, Uchl5, Dennd4b, Slc25a35, Dennd5a, Lclat1, Colec12, Cntnap4, Kcnc4, Marf1, Eva1c, Hadha, Taok1, Larp4b, Papss1, Ghrh, A730061H03Rik, Psmf1, Tctn3, Aagab, Dis3l, Mtr, Tmem63b, Tmod3, Thop1,
Tti2, Sh3glb1, Btaf1, Emp2, Trhde, Acads, Capn1, Cdc5l, Map2k4, Acox2, Sema3c, Cdc34, Armc10, Thsd1, St7l, Hmgxb3, Prag1, C2cd2l, Nsun2, Sstr3, Rad51ap1, Gripap1, Lrrc4, Sstr2, Lrp12,
Dip2b, Rce1, Tprn, Ece1, B3galt2, Gin1, Lpgat1, Ptgds, Spdya, Dab1, Sgpp1, Ech1, Blm, Usp39, Gm20422, Pop5, Tmem123, Grhl3, Tfb1m, Btg3, Ik, Ucp2, Fam216a, Evi2a, Vamp1,
Rraga, Npy1r, Efhd2, Ccdc63, Xpot, Cfap91, Ubl3, Rpl18, Commd1b, Zswim5, Fam131b, Sncaip, Pigp, Sacm1l, Pjvk, Lsm1, Bace1, Zfp395, Nuggc, Rbm24, Pcdh19, Rps18, Mcur1, Afg2a, Gabpb1,
Efcab3, C2cd5, Zfp532, Itgbl1, Npm1, Zcchc4, Ess2, Amfr, Or2t48, Atp5pd, P2ry14, Dctn1, Arnt, Mc3r, Lats1, Ddn, Axin1, Parp4, Drg1, Ip6k1, Med1, Fam241a, Zfp68, Mrpl16, Aspdh,
Pde4b, Tfap2e, Hectd2, Kri1, Slc35b1, Kctd13, Uqcrc2, Asb8, Tbc1d16, Tmx2, Syn1, Trim28, Orc3, Ankrd13d, Nbas, Ttc17, Zzef1, Nemp2, Cbs, Tgfa, Mef2d, Ints6, Ppp1r12a, Pole2, Csnk1d,
Dcaf12, Zfp397, Cacna1c, Lrriq1, Pax9, Fam181b, Wee1, Zfp365, Mrto4, Dcps, Adipor2, Prpf39, Eda2r, Zmynd12, Irf7, Mob3a, Mab21l2, S1pr1, Smim13, Meis2, Prickle2, Fam50b, Gfm1, Derl3, Hspa2,
Pik3r4, Kirrel1, Cfap100, Rab3gap1, Mtmr6, Adam17, Qtman, Rps23rg1, Brap, Mepce, Ube2e1, Rab11a, Tmbim1, Elovl1, Pdrg1, Zfp383, Rpl18a, Arid3b, Ngly1, Hopx, Ndrg4, Eef1e1, Hmcn1, Wdr54, Zfp975,
Ccnyl1, Tmem101, Has2, Myg1, Itm2c, Fbxo47, Rph3a, Psmg1, Dok6, Padi2, Tlnrd1, Trappc3l, Nlk, Dnah14, Mettl15, Rpl5, Aspscr1, Myl6, Cct8, Rela, Afg1l, N4bp2l2, Tor1a, Dut, Kcnj13,
Casp8ap2, Rerg, Scn3b, Ago3, Plekha3, Exosc2, Grhpr, Bacc1, Slc17a6, Kif6, Ttc9b, Trpv2, Cdcp2, Hspe1, Tssk2, Plekha6, Shcbp1, Stk40, Ablim1, Ect2l, Abcf3, Itm2b, Met, Ccnjl, Arx,
Ncam1, Dock9, Rbms1, Kctd21, Sdc3, Becn1, Smyd3, Magi3, Bcas2, Lrif1, Kif24, Cstf2, Rundc3b, Stat5a, Hectd4, Ttc23, Ddx10, Igf1, Syt3, Ppp1r3c, Ppcdc, Glt28d2, Cln6, Unc5a, Cenpp,
Spock2, Egr1, Mstn, Anp32e, Galnt17, Zfp788, Zfp513, Acot7, Setx, Clasrp, Unc45a, Ccdc85b, 4930404H24Rik, Foxd1, Tchp, Tmem67, Gnai1, Atrn, Cux1, Stx8, Zfp410, Raly, Sult5a1, Rgmb, Slc15a3,
Gck, D130043K22Rik, Psma7, Gclm, Zfp90, Usp2, Mob1b, Rdm1, Gbx2, Cox6c, Atp5f1c, Sfrp2, Gopc, Chid1, Sema5b, Frg2f1, Gna13, Anapc10, Sfxn4, Spata1, Olfml3, Nsl1, Myadml2, Lrrtm2, Vegfa,
Ap5m1, Fbxo48, Syt11, Rtp4, Hbegf, Rai1, Emid1, Mea1, Gramd1b, Pip4p1, Psd3, Ppp1r14b, Tmem170b, Pm20d2, Ncapg, Rdh13, Usp16, Nop58, Strada, Psapl1, Gata2, Bdp1, Wars1, Cstf2t, Zdhhc16,
Tstd2, Net1, Tdp1, Fam117b, Lasp1, Hoxb8, Adgrg6, Mtg2, Cox15, Mfap1a, Glod4, Flrt2, Fdps

Transcription factor: Olig2 (oligodendrocyte transcription factor 2)
